GO0045348 positive regulation of mhc class ii biosynthetic process
Homo sapiens, miEAA, miRWalk GO mature

microRNAs (31):
- hsa-miR-449a
- hsa-miR-106a-5p
- hsa-miR-409-3p
- hsa-miR-26b-5p
- hsa-miR-138-5p
- hsa-miR-15a-5p
- hsa-miR-181b-5p
- hsa-let-7c-5p
- hsa-miR-15b-5p
- hsa-miR-1-3p
- hsa-miR-29b-3p
- hsa-miR-216a-5p
- hsa-miR-9-5p
- hsa-miR-16-5p
- hsa-miR-128-3p
- hsa-miR-192-5p
- hsa-miR-21-5p
- hsa-miR-215-5p
- hsa-miR-146a-5p
- hsa-miR-124-3p
- hsa-miR-331-3p
- hsa-miR-217-5p
- hsa-let-7i-5p
- hsa-miR-34a-5p
- hsa-miR-199a-5p
- hsa-miR-449b-5p
- hsa-miR-335-5p
- hsa-miR-181a-5p
- hsa-miR-132-3p
- hsa-let-7i
- hsa-miR-181c-5p
